Organism: Bos taurus
Source: Gene Ontology annotations
Aspect: biological process
Evidence codes: IBA biological aspect of ancestor; IEA electronic annotation; ISS sequence or structural similarity

Genes annotated directly (5):
- ARL8B (ADP ribosylation factor like GTPase 8B): involved in, IEA; ISS
- DYSF (dysferlin): involved in, IBA
- FER1L5 (fer-1 like family member 5): involved in, IBA; IEA
- MYOF (myoferlin): involved in, IBA
- SMPD1 (sphingomyelin phosphodiesterase 1): involved in, ISS; IEA

Genes annotated directly: involved in, IEA (10):
- CHMP4A (charged multivesicular body protein 4A)
- CHMP1B (charged multivesicular body protein 1B)
- MYH9 (myosin heavy chain 9)
- TRIM72 (tripartite motif containing 72)
- ANO5 (anoctamin 5)
- SYT7 (synaptotagmin 7)
- CHMP3 (charged multivesicular body protein 3)
- CHMP4C (charged multivesicular body protein 4C)
- CHMP5 (charged multivesicular body protein 5)
- CHMP6 (charged multivesicular body protein 6)

GO term: plasma membrane repair
The resealing of a cell plasma membrane after cellular wounding due to, for instance, mechanical stress.
Identifier: GO:0001778
Parent terms: is a plasma membrane organization; part of wound healing
